Organism: Homo sapiens
Source: Harmonizome dataset HMDB Metabolites of Enzymes
Set type: metabolite
Association: protein-metabolite associations by manual literature curation
Measurement: association by literature curation

Genes (34):
MOGAT3, APOA5, PLB1, DGAT2, LIPE, APOC3, SLC27A1, P4HB, APOA1, PNLIP, CETP, MTTP, CEL, APOE, CES1, PNPLA3, LIPC, MGLL, PNLIPRP2, LIPA, LIPG, MOGAT1, PNPLA4, APOB, DGAT1,
CPT2, PNLIPRP1, LPL, LIPF, MOGAT2, CPT1A, CD36, CPT1B, APOA4

Set: TG(18:3(6Z,9Z,12Z)/20:2n6/18:4(6Z,9Z,12Z,15Z))
Link: http://www.hmdb.ca/metabolites/HMDB53091
